GO term: regulation of ribosomal large subunit export from nucleus
Species: Aspergillus nidulans FGSC A4
Database: Gene Ontology annotations
Description: Any process that modulates the frequency, rate or extent of ribosomal large subunit export from nucleus.
Identifier: GO:2000203
Synonyms: regulation of ribosomal large subunit export from cell nucleus; regulation of ribosomal large subunit export out of nucleus; regulation of ribosomal large subunit transport from nucleus to cytoplasm; regulation of ribosomal large subunit-nucleus export
Parent terms: is a regulation of ribosomal subunit export from nucleus
Regulates: regulates ribosomal large subunit export from nucleus
Aspect: biological process
Evidence codes: IEA electronic annotation

Genes annotated directly (1):
- hulA: involved in, IEA
